Organism: Macaca mulatta
Source: Gene Ontology annotations
Aspect: biological process
Evidence codes: IEA electronic annotation

Genes annotated directly: involved in, IEA (7):
ADAMTS1, DOCK4, DOCK5, DOCK7, IGFBP5, NR4A3, PDGFB

GO term: positive regulation of vascular associated smooth muscle cell migration
Any process that activates or increases the frequency, rate or extent of vascular associated smooth muscle cell migration.
Identifier: GO:1904754
Synonyms: positive regulation of vascular smooth muscle cell migration; up regulation of vascular associated smooth muscle cell migration; up regulation of vascular smooth muscle cell migration; up-regulation of vascular associated smooth muscle cell migration; up-regulation of vascular smooth muscle cell migration; upregulation of vascular associated smooth muscle cell migration
Parent terms: is a positive regulation of smooth muscle cell migration; is a regulation of vascular associated smooth muscle cell migration
Regulates: positively regulates vascular associated smooth muscle cell migration
